Therapeutic Target Database, clinical trial target

Drugs by highest clinical status
Phase 1: THR-687

Synonyms: Integrin protein
Target: Integrin (ITG)
